Zellweger syndrome
Homo sapiens, Enrichr library Rare Diseases AutoRIF Gene Lists

Set type: genes associated with a disease
Resource: https://amp.pharm.mssm.edu/geneshot/

Genes (148):
FAS CPT2 NSDHL PEX14 PEX6 PGD ERG SCD LAMP1 AMN SRI PEX11A PEX16 AGPS MARCKS PEX13 NSF AGA ACAA1 NES L1CAM REN NOS2 PEX3 EHHADH
HEXA GNPAT DNM1L ABCA1 BAD MFF DNA2 PML PER3 DDO SREBF2 PXMP2 C9 CA2 C5 PEX11B MCC PEX12 ABCG1 ALK PEX1 PIPOX HSD17B4 C6 CCL22
RBBP8 C3 PTS PHEX EPHX1 GPI SH3BP4 ABCD4 PEX5L CGA ICAM1 GFAP MTOR GPD1 PLA2G4A PAF1 PDZD4 UGT8 TSC2 PTER FFAR1 DBP POLL PEX2 HSD17B2
BRCA1 UGCG TNF INS SCP2 ITCH ABCD1 CFTR FIS1 NOS3 IDH3G GAN RIOX2 WRN GALNS ITPR1 ABCD3 CTH CHAT KLHL27 TFEB LTB CYP7B1 TPR ABCD2
TAP2 SRC DBI SSR4 FIP1L1 PEX10 LIPA GLA PEX26 BORA F2 DCLK1 PAFAH1B1 CEL CYP27A1 PDGFRA KLHL13 DCX G6PD F3 ACOX1 SRPK3 TPH2 TERT RECQL
ABR BCR ATF4 SP1 PEX5 MAK CALCA PHYH C7 PLXNB3 COIL PEX19 POMC AOX3P EXO1 RAD51 C2 MRE11 ITPR3 HPRT1 AGT ALOX5 PEX7
